Organism: Homo sapiens
Source: Enrichr library Rummagene signatures
Set type: gene sets mined from supplementary tables of open-access papers
Resource: https://rummagene.com/

Labelled down (20):
- BRD10 (bromodomain containing 10)
- C8B (complement C8 beta chain)
- CXCL5 (C-X-C motif chemokine ligand 5)
- CXCL6 (C-X-C motif chemokine ligand 6)
- EIF2A (eukaryotic translation initiation factor 2A)
- ERC1 (ELKS/RAB6-interacting/CAST family member 1)
- FILIP1L (filamin A interacting protein 1 like)
- FTSJ3 (FtsJ RNA 2'-O-methyltransferase 3)
- GALNT6 (polypeptide N-acetylgalactosaminyltransferase 6)
- GINM1 (glycosylated integral membrane protein 1)
- HLA-DQB1 (major histocompatibility complex, class II, DQ beta 1)
- HLA-DQB2 (major histocompatibility complex, class II, DQ beta 2)
- IGF1 (insulin like growth factor 1)
- KIF20B (kinesin family member 20B)
- MAML2 (mastermind like transcriptional coactivator 2)
- PDCD1LG2 (programmed cell death 1 ligand 2)
- PPTC7 (protein phosphatase targeting COQ7)
- PRPF39 (pre-mRNA processing factor 39)
- SBDS (SBDS ribosome maturation factor)
- SCFD1 (sec1 family domain containing 1)

Gene list: PMC10359548-thorax-2022-219651supp001.pdf-3-Down
Study: PMC10359548
